SCRT2 (scratch family transcriptional repressor 2)
Homo sapiens, ChEA3 tissue library, lung

Content: genes co-expressed with the factor in samples of this tissue

Co-expressed genes (300):
CPLX3, AC152010.1, KCNJ4, SOBP, RCOR2, RP1-302G2.5, SYNDIG1, KCNA2, OLIG1, KCNH2, HMX2, RP11-635O16.1, MTCO2P12, NCAM1, HPCA, SH2D6, PSD2, OGDHL, IGKV2OR2-10, FNDC5, MYT1, TNNI1, DEFA6, NHLH1, COL11A2,
LZTS1, DPYSL5, CDK5R2, CTNNA2, PDSS2, PDZD4, AZGP1P1, ATG5, OR14A16, FEZF1, HOXC4, ANO7, XKR7, SRPK3, DRD2, POU2AF2, PIMREG, NOXO1, TMPRSS5, MYBPC2, CRMP1, AASDHPPT, KCNC1, KLHDC8A, RASD2,
COL9A3, GJC3, GPC2, CCDC92B, IGSF21, PDE2A, HMX3, PGBD4P5, SEPTIN3, RP4-604G5.3, RSPO4, HS6ST3, PRAME, CRHR1, HTR3E, AC245015.1, GNG13, NYAP1, TMEM151B, STMN3, LRRC56, ACTL6B, SLC8A2, DSCAML1, GRM2,
RBFOX1, POU4F1, SLIT1, BRSK2, CBFA2T2, LRRC14B, CHAT, IGLV11-55, DLGAP3, SLC18A3, MAGEA9B, MCF2L, SEMA6C, HEPACAM2, CAMKV, IL17RB, NKAIN1, CNPY1, EFNA3, ARNT2, RAB39A, L1CAM, FAM222A, EMILIN3, HES6,
BTBD17, B4GALNT4, NXPH4, TSPOAP1, USP28, SCRT1, RGS13, ATP2B2, HRH3, HMGB3P13, SPSB4, NKX2-4, MTRES1, MAPK8IP1, NCAN, KIF1A, RP11-1109M24.7, DGKZ, MAPK8IP2, POU2F3, LINGO1, ADORA1, QRSL1, LMAN1L, SCGB1D2,
DLAT, KCNQ4, RUNDC3A, TMEM121B, NEFH, ARHGEF19, PSD, RBM38, CNR1, ESPN, MSANTD4, TFDP1, NKAPD1, RPL5P19, IGHVII-78-1, AZGP1, RIMS3, NEUROD6, CCDC188, WSCD1, CELF3, CNIH2, BRSK1, GAL3ST3, BMP7,
RP11-834C11.12, HOXC9, CAMKK1, RP11-555K2.2, RGS8, RIMBP2, EN2, CHRNB2, RP11-169D4.4, ACKR3, GOLGA7B, NTN3, IGHVII-62-1, MARCKSL1, PDIA2, MEX3A, SLC67A1, MPP2, TMEM198, USP41P, ARHGAP20, TRPM5, RHBDL3, CACNA1B, CDH22,
IGHVII-53-1, PLEKHG5, DPYSL3, MIR9-1HG, ADGRB2, KMT5C, SCG3, RP3-359N14.1, ISM2, ASCL2, CLPSL2, LOC102724560, RTN4R, OLIG2, FOXO6, NAALADL1, SCAMP5, SAP25, MT3, HOXC6, BMX, CNP, KCNQ2, SMIM18, PLCXD3,
CYP4F27P, SV2B, CELSR3, NPPA, TSHZ1, APBA2, HLA-DPB2, HOXA10, SYT7, CDC25B, CHST8, LYPLA1, FBLL1, SLC29A1, PCP4, ANKRD13B, ATOH1, FAR2P4, NRXN2, CCDC14, HOXC5, NRTN, ZW10, HDAC2, CNTN2,
DGKI, AP006294.2, CRHR2, SH3GL2, PLEKHA6, ATP8A2, SRCIN1, CBLN1, MADD, PODXL2, MNX1, INA, MAST2, CENPV, SNAP91, RIPPLY2, SNAP25, UNC13A, CRACD, TLX1, ATP1A3, TLCD3B, TMPRSS6, CEACAMP5, TAMALIN,
PCMTD2, CBFA2T3, KIF5A, ELMOD1, MACROD1, SS18L1, AVIL, SRL, KIF19, HCN4, TMEM74, FAM110A, GPR6, TUBB2B, CYP4F32P, RAC3, RTN3, LARGE2, ARHGAP4, FOXN4, PLEKHB1, ACAP3, ZFTA, LMNTD2, AL022067.1,
RASSF6, LHFPL4, CELSR2, SPIB, COBL, OLFM3, VSTM2B, SPINDOC, DLG4, TMCC2, FITM1, NMU, SOWAHA, CORO2B, MACROH2A2, NAA40, NF1P8, PCDH8, TIGD3, TUBA1A, TMEFF1, DLL3, CABP7, TNFRSF25, ELFN2
